GO term: eosinophil mediated immunity
Species: Rattus norvegicus
Database: Gene Ontology annotations
Description: Any process involved in the carrying out of an immune response by an eosinophil.
Identifier: GO:0002447
Parent terms: is a myeloid leukocyte mediated immunity
Child terms with annotated genes: eosinophil degranulation (4)
Aspect: biological process
Evidence codes: ISO sequence orthology

Genes annotated directly (1):
- Traf3ip2 (Traf3 interacting protein 2): involved in, ISO

Further genes annotated to more specific terms (4):
Ccl3, Vamp2, Fcer1a, Vamp7
